# LUDLU-1

Organism: Homo sapiens
Source: Enrichr library DepMap CRISPR GeneDependency CellLines 2023
Set type: genes whose CRISPR knockout reduces the fitness of a cancer cell line
Resource: https://depmap.org/

Genes (297):
ACACA, ADAMTSL4, ADRM1, AGAP9, AGPAT1, AHCYL1, AIFM1, ALDOC, ALG10B, ALG8, AMY2A, ANKRD54, AP1B1, AP1G1, AQP7, ARL4D, ASCC3, ASH2L, ATIC, ATP1B3, ATP5MC2, ATP7A, ATXN10, AVPR1A, B3GNT2,
B3GNT5, BIRC2, BIRC6, BRI3, BTAF1, C1QBP, C3orf38, CA5A, CAD, CAMLG, CAND1, CARM1, CCDC51, CCNB1IP1, CCNC, CCND3, CDC42SE1, CDH1, CDH24, CDK6, CEP135, CEP43, CERS2, CHKA, CKS2,
CLK2, CMC1, CNOT7, COP1, COX5B, COX6C, COXFA4, CPAMD8, CPAP, CRTC2, CRTC3, CSDE1, CSPG4, CTAGE9, CUL2, CWC25, CXXC1, DCAF15, DEFB129, DET1, DHX30, DLST, DMAC1, DNAJA1, DPY30,
DUXA, DYNC1LI2, E2F1, EAF1, EFR3A, EGFR, EGLN3, EHMT2, ENDOG, ENSA, FAM120A, FAM91A1, FASN, FERMT3, FKBP1A, FLRT1, FOXK1, FPGS, FURIN, GART, GET1, GJA3, GLMN, GOLGA6D, GOLGA6L6,
GOLGA8M, GOLGA8N, GOLGA8R, GOT2, GPAT2, GUCA2A, HAO2, HAPLN2, HAT1, HIGD2A, HK2, HNRNPA1, HNRNPA1L2, HOXC13, HOXD13, ICE2, IGF1R, IL6ST, IMPDH2, IREB2, IRS2, JAK1, KATNB1, KCND3, KCNJ9,
KIF27, KMT2E, KRAS, KRT18, KRT33A, KRT6A, KRTAP5-3, KRTCAP2, LCE3A, LENG8, LGALS9, LGALS9B, LIN54, LLPH, LRRC37A3, LRRC37B, LST1, LYSMD1, MAP1LC3B, MAP3K7, MBTPS2, MED10, MED15, MED16, MED19,
MED24, MED25, MED7, MIB1, MLX, MMACHC, MRPL12, MRPL3, MT1G, MTRF1L, MYBL2, MYO1H, NAA35, NASP, NDUFA2, NDUFB4, NDUFS2, NFE2L2, NOTCH3, NPB, NRDC, NUTM2A, OR1E2, OR4N2, OST4,
PABIR1, PAQR6, PC, PDCL3, PDZK1, PFAS, PLEKHM1, PMM2, POLR2M, PPARGC1B, PPP2R2A, PPP6R3, PRDX2, PROCA1, PRUNE1, PTBP1, PTDSS1, PTMS, PTP4A1, RAB10, RAB6A, RAB7A, RARG, RASA4, RBM10,
RFC1, RFX5, RGPD4, RHOA, RNF168, RNF40, RPRD2, RRAGA, RSPH9, RTTN, SAMD4B, SDHB, SEZ6, SGO2, SHLD2, SIGMAR1, SINHCAF, SLC25A38, SLC25A5, SLC2A1, SLC33A1, SLC39A10, SLC4A7, SLC7A5, SMARCA4,
SMIM3, SOCS3, SOWAHC, SP1, SPAG5, SPMIP6, SPNS1, SREBF1, STARD7, STK40, STT3A, STX4, STXBP3, SULT1A1, SVBP, TACC3, TADA3, TAF6L, TAPT1, TBC1D10C, TEDC1, TEDC2, TFAP4, TIAL1, TIMM17A,
TMEM165, TMSB10, TNPO1, TOR2A, TRAF2, TRAPPC14, TRIM28, TRIM43, TRIP13, TRIT1, TSPYL5, TUBD1, TUFM, TYRO3, UAP1, UBA5, UBA6, UBE2R2, UBE2S, UBE2V1, UFC1, UFL1, UFM1, UGCG, UGP2,
UMPS, UQCR10, USP17L13, UXS1, VCL, VEZT, VOPP1, VPS52, WDR48, WDR73, WWTR1, ZBTB7A, ZBTB7B, ZFP57, ZMIZ1, ZNF143, ZNF536, ZNF658, ZNF687, ZNF689, ZNF730, ZP1
